nuclear outer membrane-endoplasmic reticulum membrane network
Mus musculus, miEAA, miRPathDB GO Cellular component mature

microRNAs (20):
mmu-miR-878-3p, mmu-miR-486b-5p, mmu-miR-335-5p, mmu-miR-331-3p, mmu-miR-130b-3p, mmu-miR-409-3p, mmu-miR-328-3p, mmu-miR-3058-5p, mmu-miR-7650-3p, mmu-miR-33-5p, mmu-miR-673-3p, mmu-miR-3074-1-3p, mmu-miR-1968-5p, mmu-miR-486a-5p, mmu-miR-34b-3p, mmu-miR-1224-5p, mmu-miR-291b-5p, mmu-miR-3079-5p, mmu-miR-1191b-3p, mmu-miR-291a-5p
